# Kinome_506

Organism: Homo sapiens
Source: DSigDB
Evidence: kinase inhibitor profiling, Roche panel

Targets (13):
- ABL1 (ABL proto-oncogene 1, non-receptor tyrosine kinase): Ki 1.58489 nM
- AURKA (aurora kinase A): Ki 1.58489 nM
- CSF1R (colony stimulating factor 1 receptor): Ki 10.0 nM
- FLT1 (fms related receptor tyrosine kinase 1): Ki 2.51189 nM
- FLT3 (fms related receptor tyrosine kinase 3): Ki 12.5893 nM
- KDR (kinase insert domain receptor): Ki 1.25893 nM
- LCK (LCK proto-oncogene, Src family tyrosine kinase): Ki 1.25893 nM
- MET (MET proto-oncogene, receptor tyrosine kinase): Ki 10.0 nM
- NTRK2 (neurotrophic receptor tyrosine kinase 2): Ki 3.98107 nM
- NTRK3 (neurotrophic receptor tyrosine kinase 3): Ki 5.01187 nM
- PDGFRA (platelet derived growth factor receptor alpha): Ki 2.51189 nM
- PDGFRB (platelet derived growth factor receptor beta): Ki 0.794328 nM
- RET (ret proto-oncogene): Ki 0.630957 nM
